Organism: Homo sapiens
Source: DSigDB
Evidence: text mining of abstracts

Genes named with it (7):
- TYRP1 (tyrosinase related protein 1): PMID 21989718, 24721324, 24165459, 22561258, 22369161, 24861078
- ALOX5 (arachidonate 5-lipoxygenase): PMID 20051374, 20051374, 20036014, 24943733, 24943733
- COX8C (cytochrome c oxidase subunit 8C): PMID 21848619, 20529813, 23394552, 20178131, 21414392, 20051374
- DSC2 (desmocollin 2): PMID 23102052, 19653284, 24147368, 20597116, 23201737
- IL6 (interleukin 6): PMID 22715065, 22208783, 24548630, 19931610, 22057579
- IL10 (interleukin 10): PMID 23569374, 23994255, 23949641, 21414392, 20951137, 24797915
- PTGS1 (prostaglandin-endoperoxide synthase 1): PMID 22207576, 19629487, 21848619, 22700821, 20529813, 20665602

Compound: piroxicam
